Transcription factor: HNF4G (hepatocyte nuclear factor 4 gamma)
Species: Homo sapiens
Database: ChEA3 tissue library, brain
Content: genes co-expressed with the factor in samples of this tissue

Co-expressed genes (300):
AC005682.6, ATP1B1P1, HNRNPABP1, POM121L14P, RP11-98J23.1, SUMO2P3, USP8P1, RP11-359H3.1, AKIRIN2P1, SUCLA2P2, NF1P10, WDR62, ZNF648, CXCL11, KLC4, HSD17B3, RP11-747H12.5, PRRG2, RP11-403N16.5, VDAC1P7, LA16C-306E5.1, AC136352.2, RP11-506B6.7, RP11-781M16.1, RP5-908D6.1,
LLNLF-18A12.1, EI24P4, KCNMB2, AC073310.4, CRYBB1, NIFKP1, RP11-73M18.11, GLTPP1, RARRES2, RP11-632K20.7, NF1P9, RP11-717K11.2, PPY, KRT18P23, RP11-330L19.1, CTD-2200P10.1, RPL18AP16, PTGES3P2, MICOS10P2, FLRT1, RP11-140L24.3, NDUFA5P1, FLG2, SLC7A5P2, RP11-974F13.1,
ATP5MGP3, CTD-2021K4.1, TSSK6, IMMTP1, TUBG1P, RP11-475I24.1, INAVA, FADS6, RP11-393N4.2, EFCAB11, NACA3P, SUB1P3, NPM1P38, SEC22C, RP11-341D18.6, PTTG3P, RP11-402G3.4, PPP1R13B, ACTBP1, BZW1P1, RP1-34B20.4, RP11-220H4.6, PSMA2P2, JAGN1, CPA2,
AP4M1, SH2D3A, PGA5, CCR9, RPS6P21, RP11-6L6.2, RP11-420A21.1, RPL12P21, AC005740.4, BANF1P3, BOLA3P3, ELOCP3, WHAMM, OLIG3, NPM1, H2AC17, IFI27L1, ZMYND19, MRPL30, RP11-302B13.5, RP11-496H15.2, PSMG4, COMMD4, HNRNPDP1, HYAL4,
NDUFA7, FDX1, ERP29P1, IRF1, UQCC3, TMCO2, HNRNPA1P39, ING4, VRK3, CHEK2, IRX2-DT, CLN6, RPL12, MTRNR2L10, DDB2, CTC-479C5.12, MCEE, NUDT2, AC010894.4, ILDR2, ODAD2, ZNF530, CTB-63M22.1, RPL12P33, ZNF44,
ZNF630, CIMIP2A, ANP32B, USP12PX, GSPT2, ID1, SCTR, IFNAR2, OR8S1, PTGES3P3, CD58, EIF1AXP1, SAP30, ZNF100, PLAGL1, HDGFP1, BEND2, RP11-209M4.1, SNRPD2, RP11-244F12.1, RPL12P13, RPL3P11, RP11-386G11.11, ENY2, RP11-386M24.4,
NOX5, HAUS1, BMS1P8, GTF2IRD2P1, MOB4, MTHFD1P1, KIF4B, RP4-765C7.2, DLEC1, PDSS1, WDR70, CSTB, C1orf174, MRPL50P2, CEP41, COMMD9, RP3-342P20.2, LOC102724594, DDX11L16, HMGA1P1, RP11-156F23.2, CMC2, RPS26, INSC, DPH5,
ZNF843, GMPSP1, RFXAP, SNX22, CLEC4D, RPL21P2, SNRPC, RP11-110J1.2, ABHD18, PBDC1, IGHV3-75, IGHV3-71, RP4-655L22.5, CHCHD1, RP4-813F11.3, IGHV1OR15-9, RP11-275O4.4, IGLV3-26, SSR2, IGLVV-66, RPL23AP54, AC003958.6, RP1-81D8.6, SNRPGP7, RP11-408E5.8,
IGHV3-54, IGHV1-12, CDY2B, GS1-466O4.2, CDY8P, CH17-60O17.6, AE000659.41, CTD-2358C21.2, IGKV1-32, RP11-417P24.1, AC010086.5, RP11-109F19.1, LL22NC03-23C6.15, RP11-450H5.4, RP11-370P15.1, IGKV1D-32, RP11-428G5.4, CTD-2351A8.1, IGHVII-65-1, AC078974.2, RP11-147B8.3, IGKV2-4, DASS-397D15.5, RP11-144A16.4, RP5-1193P9.2,
IGKV3D-34, CT47A10, CT47A2, CT47A3, CT47A4, CT47A5, CT47A8, CT47A9, RP11-378N18.1, GU182357.5, GU182338.2, RP11-373F14.1, IGHVIII-26-1, IGLVVI-25-1, IGLJ4, KRTAP9-10P, RP11-163I18.2, RCC2P2, IGHVII-26-2, RP11-700E23.3, MTND2P3, RP11-118E9.1, TSPY21P, IGHVII-1-1, RP13-324D24.1,
AC007322.5, IGKV1OR2-11, IGKV1OR2-9, ZYXP1, TSPY16P, IGLV3-17, RP11-429G17.2, RP11-373F14.2, ZNF736P4Y, PPBPP1, KRT18P53, RP11-1437A8.2, MTND1P1, RP11-586K12.7, LCE3B, RP11-651H2.1, CTD-3216D2.4, RP11-395E19.5, REXO1L9P, ELOCP12, ELOCP6, RPL37P21, RP11-56L13.6, IGHD2OR15-2A, IGHD2OR15-2B,
IGLV3-30, USP9YP36, IGHJ1P, AC005042.1, AC006499.9, AC008622.1, AC010518.2, AC011380.1, AC012363.1, AC016734.1, AC022210.1, AC026449.1, AC055866.1, AC063956.1, AC063956.2, AC069499.1, AC073130.2, AC098784.1, AC104581.1, AC105009.1, AL135842.1, AL138751.1, AL158839.1, AL162426.1, AL356135.1
